Radiation-Induced Neoplasms
Rattus norvegicus, Rat Genome Database disease ontology annotations

Tumors, cancer or other neoplasms produced by exposure to ionizing or non-ionizing radiation.

Identifier: DOID:9000277
Synonyms: Radiation Induced Cancer; Radiation-Induced Cancers; Radiation-Induced Neoplasm
Parent terms: is a disease of cellular proliferation; is a Radiation Injuries
Evidence codes: ISO sequence orthology

Genes annotated directly (2):
- Cd274 (CD274 molecule): ISO from CTD PMID:28736328
- Cebpa (CCAAT/enhancer binding protein alpha): ISO from CTD PMID:21346772
